Brain_Coco05_14genes
Homo sapiens, GeneSigDB

Table 6. Transcripts expressed in NB-SP tumours. List of 14 transcripts of cluster 2 found to be more expressed in NB-SP than in GNB-SR tumours  selected by hierarchical analysis

Tissue: Brain
Study organism: Human
Platform: affy_U133A
Source paper: PMID 16178058, Table61

Genes (14):
- DDX3Y (DEAD-box helicase 3 Y-linked)
- EIF1AY (eukaryotic translation initiation factor 1A Y-linked)
- EYA1 (EYA transcriptional coactivator and phosphatase 1)
- H2BC11 (H2B clustered histone 11)
- ISL1 (ISL LIM homeobox 1)
- MMP12 (matrix metallopeptidase 12)
- MYCN (MYCN proto-oncogene, bHLH transcription factor)
- NPY (neuropeptide Y)
- RPL18A (ribosomal protein L18a)
- RPS4Y1 (ribosomal protein S4 Y-linked 1)
- TCEAL2 (transcription elongation factor A like 2)
- TFAP2B (transcription factor AP-2 beta)
- TMSB15A (thymosin beta 15A)
- XYLB (xylulokinase)
